Organism: Mus musculus
Source: miEAA, miRBase Seed family mature

microRNAs (2):
mmu-miR-12188-5p mmu-miR-6957-5p

microRNA set: AGAAGAG
